Organism: Rattus norvegicus
Source: Rat Genome Database Pathway Ontology annotations
Evidence codes: ISO sequence orthology

Genes annotated directly: ISO from SMPDB (59):
Kcnh2, Kcnj4, Adrb1, Atp1b4, Plcb1, Cacna1g, Atp1a1, Tnnt1, Abcc8, Kcnip2, Fxyd2, Itpr1, Tnnc1, Mylk, Dlg1, Sntb1, Atp1a3, Atp1b3, Tnni2, Kcnj3, Hcn4, Agtr1a, Kcnj8, Cacna1c, Scn5a,
Slc8a1, Abcc9, Kcnd3, Kcna5, Kcnq1, Atp1a4, Tnnt3, Kcne2, Tnnt2, Calm1, Tpm2, Tnni3, Kcnk1, Kcnj2, Tpm1, Kcnj11, Chrm2, Atp1a2, Pln, Kcne1, Atp1b1, Tnnc2, Prkar1a, Atp1b2, Ryr2,
Prkaca, Cacna1h, Cacna2d2, Tnni1, Cacnb1, Kcnj5, Snta1, Atp2a2, Sntb2

Pathway: acebutolol pharmacodynamics pathway
The pathway of acebutolol-target interaction and of the biochemical or physiological responses to drug. The drug is a selective antagonist of beta adrenergic type 1 receptor. Genetic variations can cause differences in the response of the organism to the drug.
Identifier: PW:0002171
Parent terms: is a acebutolol drug pathway
